Organism: Homo sapiens
Source: Enrichr library Rummagene signatures
Set type: gene sets mined from supplementary tables of open-access papers
Resource: https://rummagene.com/

Labelled up (187):
ATF2, ATF3, ATF4, ATF6, ATF7, ATOH7, BACH1, BACH2, BATF, BATF3, BHLHE22, BHLHE23, BORCS8-MEF2B, CDX1, CDX2, CDX4, CEBPA, CEBPB, CEBPD, CEBPE, CEBPG, CENPB, CREB1, CREB3, CREB3L1,
CREB3L4, CREM, DMRT3, DMRTA2, DMRTC2, E2F3, E2F6, E2F7, EGR1, EGR2, EGR3, EGR4, ESR1, FOS, FOSL1, FOSL2, FOXH1, GATA2, GATA3, GATA4, GATA5, GATA6, GCM2, GFI1, GLI2,
GLI3, GLIS2, GLIS3, GMEB2, HAND2, HLF, HOXA10, HOXA13, HOXA5, HOXA7, HOXB13, HOXB8, HOXB9, HOXC10, HOXC11, HOXC12, HOXC13, HOXC9, HOXD10, HOXD11, HOXD12, HOXD13, HOXD8, HOXD9, INSM1,
JDP2, JUN, JUNB, JUND, KLF10, KLF11, KLF13, KLF14, KLF15, KLF16, KLF17, KLF2, KLF3, KLF4, KLF5, KLF6, KLF9, MAF, MAFA, MAFF, MAFG, MAFK, MAZ, MEF2A, MEF2B,
MEF2C, MEF2D, MGA, MZF1, NEUROD2, NEUROG2, NFATC3, NFATC4, NFE2, NFE2L1, NFIL3, NKX2-2, NR1D1, NR1D2, NR1H4, NR2C1, NRL, OLIG1, OLIG2, OLIG3, OVOL1, OVOL2, PBX2, PBX3, PKNOX1,
PLAG1, PLAGL2, POU2F2, POU2F3, PROX1, RARA, REL, RELA, RFX1, RFX2, RFX3, RFX4, RFX5, RFX7, RREB1, RUNX2, RUNX3, SMAD3, SMAD5, SOX13, SOX14, SOX18, SOX2, SOX8, SOX9,
SP1, SP2, SP3, SP4, SP8, SP9, SREBF1, SREBF2, SRF, TBX15, TEAD1, TEAD2, TEAD3, TEAD4, TP53, TP63, TP73, TWIST1, VEZF1, XBP1, ZBTB18, ZBTB32, ZBTB7B, ZBTB7C, ZIC5,
ZKSCAN5, ZNF143, ZNF148, ZNF24, ZNF263, ZNF282, ZNF354C, ZNF382, ZNF384, ZNF410, ZNF740, ZSCAN4

Gene set: PMC10042888-41467 2023 37211 MOESM6 ESM.xlsx-9 Mes Up DEG DAP DAM-motif Name
Study: PMC10042888
